Organism: Homo sapiens
Source: PanglaoDB
Organ: Smooth muscle
Germ layer: Mesoderm

Other markers (4):
FOXF1, NOG, ACTA2, GATA5

Cell type: Airway smooth muscle cells
